GO term: positive regulation of catalytic activity
Species: Homo sapiens
Database: Gene Ontology annotations
Description: Any process that activates or increases the activity of an enzyme.
Identifier: GO:0043085
Synonyms: positive regulation of enzyme activity; up regulation of enzyme activity; up-regulation of enzyme activity; upregulation of enzyme activity
Parent terms: is a positive regulation of molecular function; is a regulation of catalytic activity
Child terms with annotated genes: positive regulation of cyclase activity (24); positive regulation of deoxyribonuclease activity (1); positive regulation of kinase activity (127); positive regulation of helicase activity (2); positive regulation of hydrolase activity (100); positive regulation of lyase activity (22); positive regulation of ligase activity (4); positive regulation of oxidoreductase activity (5); positive regulation of ubiquitin-protein transferase activity (11); positive regulation of deacetylase activity (1); positive regulation of DNA-directed DNA polymerase activity (8); positive regulation of polynucleotide adenylyltransferase activity (1); positive regulation of DNA topoisomerase (ATP-hydrolyzing) activity (3); positive regulation of glycogen (starch) synthase activity (1)
Aspect: biological process
Evidence codes: IDA direct assay; IMP mutant phenotype; ISS sequence or structural similarity

Genes annotated directly (7):
- AZIN2 (antizyme inhibitor 2): involved in, ISS
- B3GAT3 (beta-1,3-glucuronyltransferase 3): involved in, IDA PMID:24425863
- BCAS3 (BCAS3 microtubule associated cell migration factor): involved in, IDA PMID:17505058
- CIB1 (calcium and integrin binding 1): involved in, ISS
- FGFR4 (fibroblast growth factor receptor 4): involved in, IMP PMID:20798051
- PHACTR4 (phosphatase and actin regulator 4): involved in, ISS
- STX4 (syntaxin 4): involved in, IMP PMID:20956541

Further genes annotated to more specific terms (276):
DRD5, LTA, PSENEN, RAPGEF1, RGS7, LEP, GAS6, MMUT, FGFR3, TBC1D30, S100A12, ACR, EVI5L, PTPRC, MTSS2, LILRA5, COPS8, DDR2, PTK2B, PRKAR2A, PRKAR1A, SNX9, ODAM, KIF14, MAP2K3,
RFK, MAGEC2, RFC2, RAP1A, RFC4, MMD, TLR6, HNRNPU, ADORA2B, SGSM3, ARAP1, SESN2, CACNA1D, MTMR9, IRGM, ETAA1, USP6NL, FGFR2, STRADB, TNFRSF1B, FXN, PILRB, BCAR3, MMD2, MID1IP1,
TMIGD3, PLXNB1, SYAP1, LMO4, ALS2, DOCK11, CDC20, TBC1D7, DYNAP, TAB2, RGS16, TBC1D20, ERBB2, JTB, GIPR, ESR1, RCN3, CACNA1C, UBE2S, JAK2, RHOC, RASGRP1, DOCK8, TIGAR, TOM1L1,
MAPK8, EZH2, STIM1, CRHR1, ITGB1BP1, TPX2, TRAF4, CAP2, LTB, CHTF18, DAB2IP, CCDC125, ADCY8, TBC1D2, RAB11FIP2, SIRT1, IP6K2, CARD10, RALGAPB, ELANE, CASS4, STOX1, RGP1, BCR, UBE2C,
NET1, TNFRSF10A, SIPA1L1, SETMAR, SRCIN1, ZNF16, TLR3, MRNIP, SIRT3, MAP2K2, NEDD9, CHRNA7, SEMG1, ARRDC3, CCDC88A, SEMA4D, ANGPT1, CIMAP3, PDGFRB, GLP1R, CDC14B, AKT1, MTOR, PDCD10, TNFSF15,
RTN4R, ARHGAP11A, RIPK1, SYDE2, ASAP3, XRCC4, FGFR1, AVPR2, RHOG, PIK3R5, ABR, UNC119, ITGB1, BMI1, NF1, RANGAP1, TENM1, PLA2G5, ADORA3, FLT1, PDGFB, FLT3, POLG2, ZFP91, CRIPTO,
TANK, ATPSCKMT, PIK3CA, EEF1A2, MAPK3, PNLIP, STRADA, DIPK2A, CHTF8, CAP1, RAPGEF2, DOCK10, RGS8, CR1, FGF2, CHP2, SNX18, DOCK9, PRKAR1B, PPIA, LAT, BARGIN, PLSCR1, EREG, CORO1C,
PIK3CG, TSC1, RIC1, EDNRA, RFC3, RASSF2, CSF1R, AGAP2, ARHGEF16, PIBF1, ADCYAP1, GRN, SCRIB, RACK1, IGF1, PRTN3, ECT2, P2RY11, MT-RNR1, SYDE1, TNFRSF1A, CALCA, STK11, FZR1, MST1R,
CARD14, CDKN1A, ADIPOQ, TRAF2, GCH1, GNAS, SASH1, ZC3H15, MAPK14, SEMG2, SNX13, SH3BP1, DSTYK, CCNY, PRKAR2B, RGS1, INS, RGS6, PSMD10, LCP2, MAGEA2, MAP2K1, TPD52L1, NTRK1, PRSS22,
PIK3R6, RHOA, PRELID1, LTBR, NHEJ1, RALBP1, SSBP1, PLIN5, VSIR, MT3, RIPK3, RALGAPA1, USP17L2, GUCA1A, MAP3K7, ZNF622, FGF1, SRGAP2, APC2, ABI1, WNT5A, RAPGEF3, CREB3, S100A10, THY1,
NEK10, NDEL1, BMP2, RPS2, RGS10, MAP3K4, HMGA2, CHTOP, CACUL1, PABPN1, ORAI1, PRLR, EVI5, RASGRP2, ITGA6, RALGAPA2, RFC5, TNFRSF10B, NRG1, DSCC1, DOK7, FGF18, ARRDC4, RAP1GAP, ARHGAP42,
TAOK3
